# negative regulation of short-term synaptic potentiation

Organism: Sus scrofa
Source: Gene Ontology annotations
Aspect: biological process
Evidence codes: IEA electronic annotation

Any process that stops, prevents or reduces the frequency, rate or extent of short-term synaptic potentiation.

Genes annotated directly (1):
- PRRT2 (proline rich transmembrane protein 2): involved in, IEA

Identifier: GO:1905513
Synonyms: down regulation of short-term synaptic potentiation; down regulation of synaptic facilitation; down-regulation of short-term synaptic potentiation; down-regulation of synaptic facilitation; downregulation of short-term synaptic potentiation; downregulation of synaptic facilitation
Parent terms: is a negative regulation of biological process; is a regulation of short-term synaptic potentiation
Regulates: negatively regulates short-term synaptic potentiation
